Organism: Homo sapiens
Source: DisGeNET, all sources
Class: Disease or Syndrome

Score 0.3 or more (2):
ANKH POMC

Score 0.1 to 0.3 (20):
- GALNT3 (polypeptide N-acetylgalactosaminyltransferase 3)
- KL (klotho)
- HFE (homeostatic iron regulator)
- ALPL (alkaline phosphatase, biomineralization associated)
- FXYD2 (FXYD domain containing ion transport regulator 2)
- SLC12A3 (solute carrier family 12 member 3)
- ATP7A (ATPase copper transporting alpha)
- ATP7B (ATPase copper transporting beta)
- AP2S1 (adaptor related protein complex 2 subunit sigma 1)
- CLCNKB (chloride voltage-gated channel Kb)
- GNA11 (G protein subunit alpha 11)
- KCNJ1 (potassium inwardly rectifying channel subfamily J member 1)
- LMNA (lamin A/C)
- MEN1 (menin 1)
- NOTCH3 (notch receptor 3)
- PDGFRB (platelet derived growth factor receptor beta)
- SLC12A1 (solute carrier family 12 member 1)
- WRN (WRN RecQ like helicase)
- GCM2 (GCM transcription factor 2)
- CDC73 (cell division cycle 73)

Score below 0.1, mostly text-mined (12):
ANK1, ENPP1, CCAL1, HLA-A, TNFRSF11B, PTH, ANXA5, HLA-B, IL17A, INSRR, MMP3, CPP

Disease: Calcium pyrophosphate deposition disease
UMLS: C0553730
